GO term: rRNA (uridine-N3-)-methyltransferase activity
Species: Arabidopsis thaliana
Database: Gene Ontology annotations
Description: Catalysis of the reaction: S-adenosyl-L-methionine + rRNA = S-adenosyl-L-homocysteine + rRNA containing N3-methyluridine.
Identifier: GO:0070042
Parent terms: is a N-methyltransferase activity; is a rRNA (uridine) methyltransferase activity
Aspect: molecular function
Evidence codes: IBA biological aspect of ancestor; IEA electronic annotation

Genes annotated directly (1):
- AT2G11045 (ATP-binding protein): enables, IEA

Genes annotated directly: enables, IEA; IBA (7):
AT1G55790, AT1G55800, AT1G55803, AT4G26485, AT5G25030, AT5G56060, AT5G56075
